Organism: Homo sapiens
Source: Orphanet rare diseases and associated genes

Associated genes (1):
- PUF60 (poly(U) binding splicing factor 60): disease-causing germline mutation(s) (loss of function), PMID:27804958 PMID:28327570

Disease: Intellectual disability-cardiac anomalies-short stature-joint laxity syndrome
A rare genetic multiple congenital anomalies/dysmorphic syndrome characterized by intrauterine and postnatal growth restriction, global developmental delay, intellectual disability, and dysmorphic facial features (such as broad nasal root, anteverted nares, long philtrum, low-set and posteriorly rotated ears, and short neck). Additional reported manifestations are microcephaly, short stature, vertebral abnormalities, joint laxity, ocular, cardiac, and renal defects, and minor limb anomalies. Brain imaging may show hypoplastic corpus callosum, delayed myelination, and cerebral atrophy.
Identifier: ORPHA:508498
Parent terms: is a Rare syndrome with cardiac malformations; is a Malformation syndrome with short stature; is a Multiple congenital anomalies/dysmorphic syndrome-intellectual disability; is a Genetic multiple congenital anomalies/dysmorphic syndrome-intellectual disability; is a Genetic malformation syndrome with short stature
